regulation of cellular respiration
Nakaseomyces glabratus CBS 138, Gene Ontology annotations

Any process that modulates the frequency, rate or extent of cellular respiration, the enzymatic release of energy from organic compounds.

Identifier: GO:0043457
Parent terms: is a regulation of generation of precursor metabolites and energy
Regulates: regulates cellular respiration
Child terms with annotated genes: regulation of aerobic respiration (2)
Aspect: biological process
Evidence codes: IMP mutant phenotype

Genes annotated directly (2):
- HAP5 (Hap5p): acts upstream of or within, IMP PMID:28615656
- HAP4 (transcription factor HAP4): acts upstream of or within, IMP PMID:28615656

Further genes annotated to more specific terms (2):
CAGL0E00649g, HOG1
